GO term: cardiocyte differentiation
Species: Danio rerio
Database: Gene Ontology annotations
Description: The process in which a relatively unspecialized cell acquires the specialized structural and/or functional features of a cell that will form part of the cardiac organ of an individual.
Identifier: GO:0035051
Synonyms: cardiac cell differentiation; heart cell differentiation
Parent terms: is a cell differentiation; part of heart development
Child terms with annotated genes: cardiac endothelial cell differentiation (7); cardioblast differentiation (10); cardiac cell development (35); cardiac muscle cell differentiation (42); cardiac cell fate commitment (1); cardiac neural crest cell differentiation involved in heart development (1); endocardial cushion cell differentiation (1)
Aspect: biological process
Evidence codes: IMP mutant phenotype

Genes annotated directly (1):
- hand2 (heart and neural crest derivatives expressed 2): acts upstream of or within, IMP PMID:15786591

Further genes annotated to more specific terms (57):
srfa, icam3, tcap, ttn.1, nkx2-5, smo, septin15, hs3st1l1, nrap, cyp26a1, fbn3, cmlc1, krit1, mef2cb, rbfox2, fgf8a, glrx2, nexn, sema3d, hoxb5b, mylk5, shhb, itga4, adprhl1, ogg1,
klf2a, fn1a, gjd6, hmcn1, klf1, nr2f2, tbx1, mylka, alpk2, ptch1, tbx5a, myom3, vcp, alpk3b, mylk3, fhod3a, nr2f1a, mef2ca, myh7, ptch2, rbfox1l, tln1, isl1a, obscna, opa1,
shha, myocd, fhod3b, pbx2, bmpr1ab, smarcd3b, cdh2
